Organism: Danio rerio
Source: FishEnrichr library GO Biological Process 2018
Set type: genes annotated to a Gene Ontology biological process

Genes (51):
shank3a, sfrp1a, sp8b, mycbp, nlk1, gli1, grk5, tspan5a, shank3b, cemip2, wnt8a, shank1, drc4, rspo1, asb11, bmp2k, bcl10, poglut1, sall4, zranb1a, cds2, angptl2b, loxl3a, zranb1b, cradd,
ip6k2a, tspan5b, extl3, sfrp5, esm1, LOC799194, fgf3, shank2b, epb41l5, ugdh, dharma, angptl1a, caprin2, fgf1a, nlk2, zgc:110239, rmp64, si:ch1073-450f2, loxl3b, ift88, fgf8a, rps3, ndr1, htt, sp9,
tnfaip3

Set: positive regulation of signal transduction (GO:0009967)
